Organism: Homo sapiens
Source: Harmonizome dataset GeneRIF Biological Term Annotations
Set type: biological term
Association: gene-biological term associations from literature-supported statements describing functions of genes
Measurement: association by literature curation

Genes (24):
CASP8, IL6, NLRP3, SYK, TNFSF13B, CLEC7A, CD86, AIRE, SIGLEC5, ITGAM, CD209, MALT1, REL, CD37, TLR2, PPARG, VIM, RAF1, NFKB1, IL1A, IL1B, IL17A, TLR4, CLEC6A

Gene set: dectin1
